# T84

Organism: Homo sapiens
Source: Harmonizome dataset CCLE Cell Line Gene Mutation Profiles
Set type: cell line
Association: gene-cell line associations by mutation of gene in cell line
Measurement: gene mutation by hybrid capture sequencing

Genes (97):
- ABI1 (abl interactor 1)
- ADAM17 (ADAM metallopeptidase domain 17)
- ADAM28 (ADAM metallopeptidase domain 28)
- ADGRG4 (adhesion G protein-coupled receptor G4)
- AFDN (afadin, adherens junction formation factor)
- AFF3 (ALF transcription elongation factor 3)
- AKAP12 (A-kinase anchoring protein 12)
- AKAP9 (A-kinase anchoring protein 9)
- ALPK2 (alpha kinase 2)
- ALS2 (alsin Rho guanine nucleotide exchange factor ALS2)
- ANAPC5 (anaphase promoting complex subunit 5)
- APC (APC regulator of Wnt signaling pathway)
- AR (androgen receptor)
- ARID1A (AT-rich interaction domain 1A)
- ATR (ATR checkpoint kinase)
- BCL3 (BCL3 transcription coactivator)
- BCR (BCR activator of RhoGEF and GTPase)
- BIRC6 (baculoviral IAP repeat containing 6)
- BLNK (B cell linker)
- BMPR1A (bone morphogenetic protein receptor type 1A)
- CACNB2 (calcium voltage-gated channel auxiliary subunit beta 2)
- CCNT1 (cyclin T1)
- CD40 (CD40 molecule)
- CDC42BPA (CDC42 binding protein kinase alpha)
- CDK11B (cyclin dependent kinase 11B)
- CEP43 (centrosomal protein 43)
- CHIC2 (cysteine rich hydrophobic domain 2)
- CIC (capicua transcriptional repressor)
- CIITA (class II major histocompatibility complex transactivator)
- CLTCL1 (clathrin heavy chain like 1)
- CNTRL (centriolin)
- CSPG4 (chondroitin sulfate proteoglycan 4)
- CXCL12 (C-X-C motif chemokine ligand 12)
- DACH1 (dachshund family transcription factor 1)
- DIP2C (DIP2 acetate--CoA ligase C (putative))
- DPYD (dihydropyrimidine dehydrogenase)
- EP300 (EP300 lysine acetyltransferase)
- EPHA6 (EPH receptor A6)
- FANCB (FA complementation group B)
- FANCD2 (FA complementation group D2)
- FLNA (filamin A)
- FN1 (fibronectin 1)
- GRIA3 (glutamate ionotropic receptor AMPA type subunit 3)
- GSDME (gasdermin E)
- GUCY2C (guanylate cyclase 2C)
- HIF1A (hypoxia inducible factor 1 subunit alpha)
- HNF1A (HNF1 homeobox A)
- ILK (integrin linked kinase)
- ITGB1 (integrin subunit beta 1)
- ITIH6 (inter-alpha-trypsin inhibitor heavy chain family member 6)
- KLK7 (kallikrein related peptidase 7)
- KRAS (KRas proto-oncogene, GTPase)
- LDHA (lactate dehydrogenase A)
- MAF (MAF bZIP transcription factor)
- MAML3 (mastermind like transcriptional coactivator 3)
- MAP3K1 (mitogen-activated protein kinase kinase kinase 1)
- MAP3K14 (mitogen-activated protein kinase kinase kinase 14)
- MCM3AP (minichromosome maintenance complex component 3 associated protein)
- MECOM (MDS1 and EVI1 complex locus)
- MYLK (myosin light chain kinase)
- NCAM1 (neural cell adhesion molecule 1)
- NCAPD3 (non-SMC condensin II complex subunit D3)
- NFATC1 (nuclear factor of activated T cells 1)
- NFIA (nuclear factor I A)
- NR1H2 (nuclear receptor subfamily 1 group H member 2)
- NRK (Nik related kinase)
- PAX3 (paired box 3)
- PAX5 (paired box 5)
- PDE4DIP (phosphodiesterase 4D interacting protein)
- PDK4 (pyruvate dehydrogenase kinase 4)
- PGR (progesterone receptor)
- PIK3C2B (phosphatidylinositol-4-phosphate 3-kinase catalytic subunit type 2 beta)
- PIK3C2G (phosphatidylinositol-4-phosphate 3-kinase catalytic subunit type 2 gamma)
- PIK3CA (phosphatidylinositol-4,5-bisphosphate 3-kinase catalytic subunit alpha)
- PIKFYVE (phosphoinositide kinase, FYVE-type zinc finger containing)
- PRKDC (protein kinase, DNA-activated, catalytic subunit)
- PRP4K (pre-mRNA processing factor kinase PRP4K)
- PTPN22 (protein tyrosine phosphatase non-receptor type 22)
- RECQL4 (RecQ like helicase 4)
- RET (ret proto-oncogene)
- RPN1 (ribophorin I)
- RPS6KA4 (ribosomal protein S6 kinase A4)
- SIRT1 (sirtuin 1)
- SMAD4 (SMAD family member 4)
- SMG1 (SMG1 nonsense mediated mRNA decay associated PI3K related kinase)
- SNX19 (sorting nexin 19)
- STAT1 (signal transducer and activator of transcription 1)
- SULF2 (sulfatase 2)
- TLK1 (tousled like kinase 1)
- TMEM123 (transmembrane protein 123)
- TNFRSF12A (TNF receptor superfamily member 12A)
- TP53 (tumor protein p53)
- TP63 (tumor protein p63)
- TPO (thyroid peroxidase)
- TTN (titin)
- UNC79 (unc-79 subunit of NALCN channel complex)
- VEGFC (vascular endothelial growth factor C)
